# microtubule minus-end binding

Organism: Caenorhabditis elegans
Source: Gene Ontology annotations
Aspect: molecular function
Evidence codes: IBA biological aspect of ancestor; IDA direct assay

Binding to the minus end of a microtubule.

Genes annotated directly (2):
- gip-1 (Gamma tubulin complex component protein N-terminal domain-containing protein;Gamma-tubulin complex component): contributes to, IBA
- ptrn-1 (Patronin (microtubule-binding protein) homolog): enables, IDA PMID:26371552; IBA

Identifier: GO:0051011
Parent terms: is a microtubule binding
